# miR-455-3p.2

Organism: Mus musculus
Source: TargetScan Mouse
Method: predicted from conserved seed matches in 3' UTRs; 8mer sites are usually the strongest, then 7mer-m8 and 7mer-A1

Predicted targets whose best site is 7mer-1a (82):
- Cavin2 (caveolae associated 2)
- Gpatch8 (G patch domain containing 8)
- Sox6 (SRY (sex determining region Y)-box 6)
- Fbxl17 (F-box and leucine-rich repeat protein 17)
- Ago1 (argonaute RISC catalytic subunit 1)
- Arsg (arylsulfatase G)
- Chst11 (carbohydrate sulfotransferase 11)
- Kdm1b (lysine (K)-specific demethylase 1B)
- Atp8a1 (ATPase phospholipid transporting 8A1)
- Shank2 (SH3 and multiple ankyrin repeat domains 2)
- Nrp1 (neuropilin 1)
- Kpna3 (karyopherin subunit alpha 3)
- Grid1 (glutamate receptor, ionotropic, delta 1)
- Usf2 (upstream transcription factor 2)
- Gdi2 (GDP dissociation inhibitor 2)
- Rab39b (RAB39B, member RAS oncogene family)
- Camk1d (calcium/calmodulin-dependent protein kinase ID)
- Camk2b (calcium/calmodulin-dependent protein kinase II, beta)
- Gapvd1 (GTPase activating protein and VPS9 domains 1)
- Kcnd2 (potassium voltage-gated channel, Shal-related family, member 2)
- Rorb (RAR-related orphan receptor beta)
- Nipbl (NIPBL cohesin loading factor)
- Atg14 (autophagy related 14)
- Slc12a2 (solute carrier family 12, member 2)
- Pou3f3 (POU domain, class 3, transcription factor 3)
- Ttc14 (tetratricopeptide repeat domain 14)
- Limd2 (LIM domain containing 2)
- Mex3c (mex3 RNA binding family member C)
- Fryl (FRY like transcription coactivator)
- Hecw1 (HECT, C2 and WW domain containing E3 ubiquitin protein ligase 1)
- Akirin1 (akirin 1)
- Plagl1 (pleiomorphic adenoma gene-like 1)
- Zbtb18 (zinc finger and BTB domain containing 18)
- Foxp2 (forkhead box P2)
- Ets2 (Ets proto-oncogene 2, transcription factor)
- Syngr3 (synaptogyrin 3)
- Cald1 (caldesmon 1)
- Ttc19 (tetratricopeptide repeat domain 19)
- Onecut2 (one cut domain, family member 2)
- Arfgef1 (ARF guanine nucleotide exchange factor 1)
- Smim29 (small integral membrane protein 29)
- Chek1 (checkpoint kinase 1)
- Fign (fidgetin)
- Ins2 (insulin II)
- Fubp1 (far upstream element (FUSE) binding protein 1)
- Lrp8 (low density lipoprotein receptor-related protein 8, apolipoprotein e receptor)
- Senp6 (SUMO/sentrin specific peptidase 6)
- Iqcg (IQ motif containing G)
- Wipf3 (WAS/WASL interacting protein family, member 3)
- Zdhhc21 (zinc finger, DHHC domain containing 21)
- Dcbld2 (discoidin, CUB and LCCL domain containing 2)
- Map1b (microtubule-associated protein 1B)
- Pou3f2 (POU domain, class 3, transcription factor 2)
- Srpk2 (serine/arginine-rich protein specific kinase 2)
- Ppargc1b (peroxisome proliferative activated receptor, gamma, coactivator 1 beta)
- Scaf11 (SR-related CTD-associated factor 11)
- Irf2bpl (interferon regulatory factor 2 binding protein-like)
- Plxna1 (plexin A1)
- Glyr1 (glyoxylate reductase 1 homolog (Arabidopsis))
- Ncam2 (neural cell adhesion molecule 2)
- Nexmif (neurite extension and migration factor)
- Zfp654 (zinc finger protein 654)
- Gpr17 (G protein-coupled receptor 17)
- Ybx1 (Y box protein 1)
- Tent4b (terminal nucleotidyltransferase 4B)
- St3gal6 (ST3 beta-galactoside alpha-2,3-sialyltransferase 6)
- Zfhx3 (zinc finger homeobox 3)
- Igf2bp2 (insulin-like growth factor 2 mRNA binding protein 2)
- Emx2 (empty spiracles homeobox 2)
- Sgip1 (SH3-domain GRB2-like (endophilin) interacting protein 1)
- Kpna1 (karyopherin subunit alpha 1)
- Sh2d4b (SH2 domain containing 4B)
- Sh2b3 (SH2B adaptor protein 3)
- Sh3pxd2a (SH3 and PX domains 2A)
- Flrt3 (fibronectin leucine rich transmembrane protein 3)
- Kcnc2 (potassium voltage gated channel, Shaw-related subfamily, member 2)
- Eno4 (enolase 4)
- Pacc1 (proton activated chloride channel 1)
- Traf3 (TNF receptor-associated factor 3)
- G3bp2 (G3BP stress granule assembly factor 2)
- Ndufb9 (NADH:ubiquinone oxidoreductase subunit B9)
- Usp15 (ubiquitin specific peptidase 15)

Predicted targets whose best site is 7mer-m8 (103):
- 1110002E22Rik (RIKEN cDNA 1110002E22 gene)
- Actr1a (ARP1 actin-related protein 1A, centractin alpha)
- Adamts3 (ADAM metallopeptidase with thrombospondin type 1 motif 3)
- Ago3 (argonaute RISC catalytic subunit 3)
- Alkbh5 (alkB homolog 5, RNA demethylase)
- Alpl (alkaline phosphatase, liver/bone/kidney)
- Amfr (autocrine motility factor receptor)
- Ankib1 (ankyrin repeat and IBR domain containing 1)
- Ap3m1 (adaptor-related protein complex 3, mu 1 subunit)
- Arap1 (ArfGAP with RhoGAP domain, ankyrin repeat and PH domain 1)
- Arl5c (ADP-ribosylation factor-like 5C)
- Atxn1 (ataxin 1)
- Bbx (bobby sox HMG box containing)
- Bcorl1 (BCL6 co-repressor-like 1)
- Braf (B-Raf proto-oncogene, serine/threonine kinase)
- Cd164 (CD164 antigen)
- Cep43 (centrosomal protein 43)
- Col25a1 (collagen, type XXV, alpha 1)
- Cpeb1 (cytoplasmic polyadenylation element binding protein 1)
- Cpeb3 (cytoplasmic polyadenylation element binding protein 3)
- Cyp46a1 (cytochrome P450, family 46, subfamily a, polypeptide 1)
- Dab2ip (disabled 2 interacting protein)
- Ddx5 (DEAD box helicase 5)
- Dlx4 (distal-less homeobox 4)
- Dvl2 (dishevelled segment polarity protein 2)
- Dynll1 (dynein light chain LC8-type 1)
- Eif4e (eukaryotic translation initiation factor 4E)
- Esrrg (estrogen-related receptor gamma)
- Etf1 (eukaryotic translation termination factor 1)
- Fbxo45 (F-box protein 45)
- Fgf7 (fibroblast growth factor 7)
- Fnbp1l (formin binding protein 1-like)
- Fzd8 (frizzled class receptor 8)
- Glce (glucuronyl C5-epimerase)
- Gpc4 (glypican 4)
- Gria3 (glutamate receptor, ionotropic, AMPA3 (alpha 3))
- Grik2 (glutamate receptor, ionotropic, kainate 2 (beta 2))
- H3f3b (H3.3 histone B)
- Hapstr1 (HUWE1 associated protein modifying stress responses)
- Hipk1 (homeodomain interacting protein kinase 1)
- Hipk3 (homeodomain interacting protein kinase 3)
- Jmy (junction-mediating and regulatory protein)
- Kbtbd2 (kelch repeat and BTB (POZ) domain containing 2)
- Kcnh5 (potassium voltage-gated channel, subfamily H (eag-related), member 5)
- Kif5c (kinesin family member 5C)
- Lifr (LIF receptor alpha)
- Lmo3 (LIM domain only 3)
- Lrrc75a (leucine rich repeat containing 75A)
- Lyset (lysosomal enzyme trafficking factor)
- Myt1l (myelin transcription factor 1-like)
- Ngf (nerve growth factor)
- Nuak1 (NUAK family, SNF1-like kinase, 1)
- Orc4 (origin recognition complex, subunit 4)
- Otub2 (OTU domain, ubiquitin aldehyde binding 2)
- P2ry4 (pyrimidinergic receptor P2Y, G-protein coupled, 4)
- Pde7a (phosphodiesterase 7A)
- Pdha1 (pyruvate dehydrogenase E1 alpha 1)
- Pigk (phosphatidylinositol glycan anchor biosynthesis, class K)
- Ppp2ca (protein phosphatase 2 (formerly 2A), catalytic subunit, alpha isoform)
- Ppp3cb (protein phosphatase 3, catalytic subunit, beta isoform)
- Ppp6r3 (protein phosphatase 6, regulatory subunit 3)
- Preb (prolactin regulatory element binding)
- Prpf4b (pre-mRNA processing factor 4B)
- Prrc2c (proline-rich coiled-coil 2C)
- Pten (phosphatase and tensin homolog)
- Pym1 (PYM homolog 1, exon junction complex associated factor)
- Rab11a (RAB11A, member RAS oncogene family)
- Rab22a (RAB22A, member RAS oncogene family)
- Rab30 (RAB30, member RAS oncogene family)
- Rab35 (RAB35, member RAS oncogene family)
- Rab6a (RAB6A, member RAS oncogene family)
- Rab8b (RAB8B, member RAS oncogene family)
- Rbfox3 (RNA binding protein, fox-1 homolog (C. elegans) 3)
- Rcan2 (regulator of calcineurin 2)
- Rock2 (Rho-associated coiled-coil containing protein kinase 2)
- Runx3 (runt related transcription factor 3)
- Sars1 (seryl-tRNA synthetase 1)
- Scn10a (sodium channel, voltage-gated, type X, alpha)
- Scrib (scribbled planar cell polarity)
- Sema7a (sema domain, immunoglobulin domain (Ig), and GPI membrane anchor, (semaphorin) 7A)
- Sh3bp5l (SH3 binding domain protein 5 like)
- Shoc2 (Shoc2, leucine rich repeat scaffold protein)
- Slc25a45 (solute carrier family 25, member 45)
- Smad4 (SMAD family member 4)
- Spop (speckle-type BTB/POZ protein)
- Tgif1 (TGFB-induced factor homeobox 1)
- Tmem178b (transmembrane protein 178B)
- Tmem260 (transmembrane protein 260)
- Tmem62 (transmembrane protein 62)
- Tnpo2 (transportin 2 (importin 3, karyopherin beta 2b))
- Trpv2 (transient receptor potential cation channel, subfamily V, member 2)
- Ttc9 (tetratricopeptide repeat domain 9)
- Ubfd1 (ubiquitin family domain containing 1)
- Uhmk1 (U2AF homology motif (UHM) kinase 1)
- Usp9x (ubiquitin specific peptidase 9, X chromosome)
- Vgll4 (vestigial like family member 4)
- Vsnl1 (visinin-like 1)
- Wnk1 (WNK lysine deficient protein kinase 1)
- Wnk3 (WNK lysine deficient protein kinase 3)
- Ythdf2 (YTH N6-methyladenosine RNA binding protein 2)
- Ywhae (tyrosine 3-monooxygenase/tryptophan 5-monooxygenase activation protein, epsilon polypeptide)
- Zfand4 (zinc finger, AN1-type domain 4)
- Zfp423 (zinc finger protein 423)

Predicted targets whose best site is 8mer (77):
- Col2a1 (collagen, type II, alpha 1)
- Bcl7a (B cell CLL/lymphoma 7A)
- Prpf18 (pre-mRNA processing factor 18)
- Gm9955 (predicted gene 9955)
- Tmcc3 (transmembrane and coiled coil domains 3)
- Cplx1 (complexin 1)
- Lcor (ligand dependent nuclear receptor corepressor)
- Zfp146 (zinc finger protein 146)
- Vstm2a (V-set and transmembrane domain containing 2A)
- Pde8b (phosphodiesterase 8B)
- Erich5 (glutamate rich 5)
- Yipf3 (Yip1 domain family, member 3)
- Mterf4 (mitochondrial transcription termination factor 4)
- Ccdc85b (coiled-coil domain containing 85B)
- Ints14 (integrator complex subunit 14)
- Csmd3 (CUB and Sushi multiple domains 3)
- Drp2 (dystrophin related protein 2)
- Isoc1 (isochorismatase domain containing 1)
- Birc5 (baculoviral IAP repeat-containing 5)
- Usp25 (ubiquitin specific peptidase 25)
- Hs6st3 (heparan sulfate 6-O-sulfotransferase 3)
- Gm10650 (predicted gene 10650)
- Clcn3 (chloride channel, voltage-sensitive 3)
- Slc10a4 (solute carrier family 10 (sodium/bile acid cotransporter family), member 4)
- Piezo2 (piezo-type mechanosensitive ion channel component 2)
- Nptx1 (neuronal pentraxin 1)
- Magix (MAGI family member, X-linked)
- Ntrk3 (neurotrophic tyrosine kinase, receptor, type 3)
- Man1a (mannosidase 1, alpha)
- Atp11c (ATPase, class VI, type 11C)
- Bmpr1a (bone morphogenetic protein receptor, type 1A)
- Myt1 (myelin transcription factor 1)
- Ccdc171 (coiled-coil domain containing 171)
- Nfia (nuclear factor I/A)
- Chdh (choline dehydrogenase)
- Lrtm1 (leucine-rich repeats and transmembrane domains 1)
- Plekhg3 (pleckstrin homology and RhoGEF domain containing G3)
- Bmpr2 (bone morphogenetic protein receptor type 2)
- Stk39 (serine/threonine kinase 39)
- Abr (active BCR-related gene)
- Klf7 (Kruppel-like transcription factor 7 (ubiquitous))
- Ino80c (INO80 complex subunit C)
- Ccdc66 (coiled-coil domain containing 66)
- Bhlha9 (basic helix-loop-helix family, member a9)
- Filip1l (filamin A interacting protein 1-like)
- Dpf1 (double PHD fingers 1)
- Unc13a (unc-13 homolog A)
- Zfand6 (zinc finger, AN1-type domain 6)
- Phldb2 (pleckstrin homology like domain, family B, member 2)
- Zfp36l1 (zinc finger protein 36, C3H type-like 1)
- Cplx2 (complexin 2)
- Nhs (NHS actin remodeling regulator)
- Ppm1l (protein phosphatase 1 (formerly 2C)-like)
- Aak1 (AP2 associated kinase 1)
- Adnp (activity-dependent neuroprotective protein)
- Camk4 (calcium/calmodulin-dependent protein kinase IV)
- Antxr2 (anthrax toxin receptor 2)
- Cers5 (ceramide synthase 5)
- Ryr2 (ryanodine receptor 2, cardiac)
- Atrn (attractin)
- Parm1 (prostate androgen-regulated mucin-like protein 1)
- Flrt2 (fibronectin leucine rich transmembrane protein 2)
- Zfp703 (zinc finger protein 703)
- Atp2b3 (ATPase, Ca++ transporting, plasma membrane 3)
- Ubr1 (ubiquitin protein ligase E3 component n-recognin 1)
- Eif4g3 (eukaryotic translation initiation factor 4 gamma, 3)
- Sfpq (splicing factor proline/glutamine rich (polypyrimidine tract binding protein associated))
- Myh10 (myosin, heavy polypeptide 10, non-muscle)
- Trp73 (transformation related protein 73)
- Rev3l (REV3 like, DNA directed polymerase zeta catalytic subunit)
- Stt3a (STT3, subunit of the oligosaccharyltransferase complex, homolog A (S. cerevisiae))
- Zfp106 (zinc finger protein 106)
- Rab36 (RAB36, member RAS oncogene family)
- Lmo4 (LIM domain only 4)
- Gspt1 (G1 to S phase transition 1)
- Slc35f1 (solute carrier family 35, member F1)
- Agfg1 (ArfGAP with FG repeats 1)
